Organism: Schizosaccharomyces pombe
Source: PomBase single-locus phenotype annotations

Genes whose perturbation gives this phenotype (3):
- cdc10 (DNA-binding transcription factor, MBF transcription factor complex subunit Cdc10): cdc10-129 (amino_acid_mutation, Not assayed or wild type, Western blot assay) PMID:7796804
- cdc13 (G2/M B-type cyclin Cdc13): cdc13-9 (unknown, Not assayed or wild type, Western blot assay) PMID:8087848
- cdc2 (cyclin-dependent protein kinase Cdk1/Cdc2): cdc2-DL2 (amino_acid_mutation, Overexpression, Co-immunoprecipitation experiment) PMID:1533272

Phenotype: decreased cyclin B1-CDK1 complex level
A physical cellular phenotype observed in the vegetative growth phase of the life cycle in which cells contain fewer protein complexes consisting of cyclin B1 and cyclin-dependent kinase 1 (CDK1) than normal.
Identifier: FYPO:0005711
Synonyms: cyclin B1-CDK1 complexes present at decreased level; decreased cyclin B1-CDK1 complex level during vegetative growth; reduced cyclin B1-CDK1 complex level
Parent terms: is a altered level of macromolecular complex during vegetative growth; is a abnormal cellular physical quality phenotype during vegetative growth
